# M2 macrophage, Undefined, Melanoma

Organism: Mus musculus
Source: CellMarker 2.0
Tissue: Undefined
Condition: Melanoma

Marker genes (9):
- Arg1 (arginase, liver): reported as Arg-1; experiment (PMID 35135809)
- Cd86 (CD86 antigen): experiment (PMID 33579728)
- Chil3 (chitinase-like 3): reported as Ym1; experiment (PMID 35135809)
- Il10 (interleukin 10): reported as Il-10; experiment (PMID 35135809)
- MHC II: experiment (PMID 33579728)
- Mrc1 (mannose receptor, C type 1): experiment (PMID 35135809)
- Relmα: experiment (PMID 33579728)
- Retnla (resistin like alpha): reported as Fizz1; experiment (PMID 35135809)
- Tgf-β: experiment (PMID 35135809)

Cell Ontology: CL:0000890
Papers: Targeting PIM2-Mediated Metabolism in Myeloid Suppressor cell to Treat Cancer. Cancer immunology research 2021 (PMID 33579728) | Phosphoinositide-Binding Protein TIPE1 Promotes Alternative Activation of Macrophages and Tumor Progression via PIP3/Akt/TGFβ Axis. Cancer research 2022 (PMID 35135809)
